# Irinotecan Pathway Mus musculus WP475

Organism: Mus musculus
Source: Enrichr library WikiPathways 2016
Set type: genes taking part in a curated pathway
Resource: http://www.wikipathways.org/index.php/Download_Pathways

Genes (9):
Ugt1a1, Abcc2, Bche, Abcg2, Abcc1, Ces1g, CES2, Ugt1a6a, Apc
